GO term: cell-cell adhesion
Species: Sus scrofa
Database: Gene Ontology annotations
Description: The attachment of one cell to another cell via adhesion molecules.
Identifier: GO:0098609
Parent terms: is a cell adhesion
Child terms with annotated genes: endocardial cushion fusion (1); homophilic cell-cell adhesion (107); heterophilic cell-cell adhesion (33); neuron cell-cell adhesion (7); leukocyte cell-cell adhesion (40); calcium-independent cell-cell adhesion (1); calcium-dependent cell-cell adhesion (22); neuronal-glial interaction involved in cerebral cortex radial glia guided migration (1); cell-cell adhesion mediated by integrin (16); homotypic cell-cell adhesion (29); heterotypic cell-cell adhesion (22); cell-cell adhesion mediated by cadherin (30); chorio-allantoic fusion (1); epithelial cell-cell adhesion (12); synaptic membrane adhesion (32)
Aspect: biological process
Evidence codes: IBA biological aspect of ancestor; IEA electronic annotation; ISS sequence or structural similarity

Genes annotated directly (1):
- DSG1 (desmoglein 1): involved in, IBA; ISS

Genes annotated directly: involved in, IBA (68):
A0A5G2QNQ2 BOC CDON CDSN CELSR1 CELSR2 CNTN1 CNTN5 CNTN6 CTNNA1 CTNNB1 DCC DCHS1 DLG1 DSC1 DSC2 DSG3 DSG4 EPCAM ERBIN HSPG2 ICOS IGDCC3 IGDCC4 IGSF5
ITGA1 ITGA10 ITGA11 ITGA2 ITGA2B ITGA3 ITGA7 ITGA8 ITGAD ITGAE ITGAV ITGB1 ITGB4 ITGB5 ITGB6 ITGB7 ITGBL1 KIRREL2 KIRREL3 LIMS1 LIMS2 LOC100155738 LOC100512905 LOC110261043 MPZ
MPZL2 MYPN NEO1 NFASC NPHS1 NRCAM PAPLN PERP PLPP3 PRTG ROBO1 ROBO4 TACSTD2 TJP1 TJP3 TLN1 TLN2 TMEM47

Genes annotated directly: involved in, IEA (57):
ADGRL3, ANXA9, BMP7, CBLL1, CD200, CD47, CD93, CDH1, CDH10, CDH11, CDH12, CDH13, CDH15, CDH16, CDH17, CDH18, CDH19, CDH2, CDH20, CDH22, CDH23, CDH24, CDH3, CDH4, CDH5,
CDH6, CDH7, CDH8, CDH9, CDHR2, CDHR3, CDHR4, CLDN9, CRNN, DCHS2, EMCN, ESAM, F11R, FAT2, FAT4, FLRT3, ICAM1, ICAM2, ICAM3, ICAM4, ICAM5, IGSF9, JAM2, LOC100512920, MMP24,
NINJ1, PRICKLE1, SELP, TMIGD1, VCAM1, VEZT, VNN1

Genes annotated directly: involved in, IBA; IEA (12):
CD34 CTNNA3 DSC3 DSP FBLIM1 ITGA5 ITGAL JAM3 JUP PECAM1 SCRIB SRPX2

Genes annotated directly: involved in, IEA; IBA (8):
- CTNND2 (catenin delta 2)
- PKP3 (plakophilin 3)
- PKP1 (plakophilin 1)
- PKP4 (plakophilin 4)
- CDHR5 (cadherin related family member 5)
- CTNND1 (catenin delta 1)
- PKP2 (plakophilin 2)
- ARVCF (ARVCF delta catenin family member)

Further genes annotated to more specific terms (180):
PCDH12, PCDHGB1, AMIGO3, ENTPD1, PLXNB3, SERPINB8, I3LDU6, CRB1, HMCN2, ERN1, SELL, CLSTN2, NLGN1, PCDHGA6, FLOT1, PCDHA3, CD58, SLITRK5, TENM1, S100A8, LSAMP, PODXL2, A0A286ZWZ6, LOC100517427, CD6,
PTPRT, SEMA4D, PCDHB1, TGFBI, TNIP1, DSCAM, NECTIN1, LRFN5, APOA4, GRID2, I3L8B4, PCDHGA4, CDHR1, POPDC3, GPR35, CLSTN1, PLXNB2, SYK, NECTIN2, PCDH15, PTPRF, KIF14, IGSF23, UBASH3B, A0A287AWH9,
SLITRK3, TENM3, CADM3, TYRO3, GPC4, PCDH20, ELFN2, NECTIN3, LAMB1, PTPRM, CADM4, SCARF2, MEGF11, PEAR1, POPDC2, NEXN, RET, CDK5R1, SDK1, CCDC141, LOC100514515, GCNT1, CLDN1, POSTN, STXBP3,
PCDH10, TENM4, PCDH11X, IL1RAP, NLGN3, LINGO2, CD177, LOC100521779, PLEKHA7, STK10, GLDN, PTK7, PPIA, FERMT3, ALCAM, GATA5, LOC100621701, SCARF1, ADAM9, CX3CR1, FGG, EFNA5, NEGR1, LOC100739498, KIF13B,
SELE, PCDH19, TENM2, PTPRD, POPDC1, CHL1, CRB2, MEGF10, PCDH9, LOC110259515, PCDH1, CLSTN3, AMIGO1, K7GLG1, A0A8W4FHP1, PCDHB7, FER, CXADR, KIT, PVR, FGA, PCDH7, VCL, P2RY12, TUBB1,
MYOT, LRRC4B, CD2, MSN, SLITRK2, CELSR3, RAP2B, DSCAML1, CCN3, TNF, PDGFRA, ASTN1, A0A287BAK9, NT5E, CEACAM18, LRFN1, PCDH17, LRRC4C, LOC102166402, NTNG1, LOC100624174, CADM1, CNTN4, ELFN1, RNASE10,
NECTIN4, SLITRK1, JAML, KIFC3, LRRC4, AFDN, OLR1, NTNG2, CD48, MIP, AMIGO2, EZR, ADD2, OPCML, ITGB3, A0A8W4F942, GATA1, BLOC1S4, LOC110259512, S100A9, NTM, STXBP1, A0A5G2R1G2, PCDH18, LRFN4,
UMOD, NCAM1, ITGB2, DSG2, CD44
